Organism: Xenopus tropicalis
Source: Alliance of Genome Resources disease annotations
Further genes annotated only to more specific terms: 2510
Evidence codes: IEA electronic annotation

Associated genes (6):
- cyp11b1 (cytochrome P450 family 11 subfamily B member 1): implicated via orthology, IEA based on CYP11B2 (Hsa)
- paics.2 (phosphoribosylaminoimidazole carboxylase, phosphoribosylaminoimidazole succinocarboxamide synthetase, gene 2): implicated via orthology, IEA based on PAICS (Hsa)
- paics (phosphoribosylaminoimidazole carboxylase and phosphoribosylaminoimidazolesuccinocarboxamide synthase): implicated via orthology, IEA based on PAICS (Hsa)
- ppp1r13l (protein phosphatase 1 regulatory subunit 13 like): implicated via orthology, IEA based on Ppp1r13l (Mmu)
- slc26a1 (solute carrier family 26 (anion exchanger), member 1): implicated via orthology, IEA based on SLC26A1 (Hsa)
- ncapg2 (non-SMC condensin II complex subunit G2): implicated via orthology, IEA based on ncapg2 (Dre)

Disease: autosomal recessive disease
An autosomal genetic disease that is characterized by the presence of two mutated copies of the gene, both of which must be present in order for the disease or trait to develop.
Identifier: DOID:0050737
Parent terms: is a autosomal genetic disease
Child terms with annotated genes: bradyopsia (2); xeroderma pigmentosum (12); mulibrey nanism (1); Usher syndrome (15); mucosulfatidosis (1); Gitelman syndrome (4); Antley-Bixler syndrome with disordered steroidogenesis (1); Donohue syndrome (1); Alstrom syndrome (1); nonphotosensitive trichothiodystrophy 4 (1); adult spinal muscular atrophy (1); intermediate spinal muscular atrophy (2); Charcot-Marie-Tooth disease type 3 (4); congenital adrenal insufficiency (1); proteasome-associated autoinflammatory syndrome 1 (3); Ullrich congenital muscular dystrophy (3); Walker-Warburg syndrome (15); autosomal recessive nonsyndromic deafness (87); Seckel syndrome (14); Senior-Loken syndrome (9); cranioectodermal dysplasia (6); glycogen storage disease XV (1); congenital generalized lipodystrophy (7); muscular dystrophy-dystroglycanopathy type B1 (8); ABCD syndrome (1); triple-A syndrome (1); acheiropody (1); acrocapitofemoral dysplasia (1); oculocutaneous albinism (37); atransferrinemia (1); pseudo-TORCH syndrome 1 (2); Bjornstad syndrome (1); Athabaskan brainstem dysgenesis syndrome (1); Bowen-Conradi syndrome (1); 3-methylcrotonyl-CoA carboxylase deficiency (2); aceruloplasminemia (1); AGAT deficiency (1); cerebral folate receptor alpha deficiency (1); ARC syndrome (2); choreaacanthocytosis (2); rapadilino syndrome (2); hydrolethalus syndrome (2); fibular hypoplasia and complex brachydactyly (1); peroxisomal acyl-CoA oxidase deficiency (1); Ehlers-Danlos syndrome spondylodysplastic type 2 (1); Kahrizi syndrome (1); spondyloepimetaphyseal dysplasia, Pakistani type (1); temtamy preaxial brachydactyly syndrome (1); urofacial syndrome (2); Perrault syndrome (8); infantile cerebellar-retinal degeneration (1); Troyer syndrome (1); spastic ataxia 2 (1); spastic ataxia 3 (1); spastic ataxia 4 (1); spastic ataxia 5 (1); autosomal recessive hypophosphatemic rickets (2); autosomal recessive cerebellar ataxia (77); congenital dyserythropoietic anemia type IIIb (1); congenital nonspherocytic hemolytic anemia 3 (1)
